MYRFL (myelin regulatory factor like)
Homo sapiens, ChEA3 tissue library, muscle

Content: genes co-expressed with the factor in samples of this tissue

Co-expressed genes (300):
RAB3IP, EDDM3B, SNAP91, PRICKLE1, DNAJC19P8, RP11-287J9.1, ERC2, EPHA4, RPSAP33, EDDM3DP, OR13K1P, DPY19L2P1, RP11-812D23.1, MTND2P23, CORIN, CADPS, GCNT2P1, RPS15AP34, RYR2, KRT8P24, KCNH7, TMEM256P2, LRRC53, DISC1, MDGA2,
RPS26P21, NREP, EGFEM1P, GTF2F2P1, BRINP3, MYOCD, MED28P8, VWDE, APOBEC4, RP11-799D4.1, ARHGEF9, RP11-87N24.1, POPDC1, KIF21A, CACNB2, ABAT, MTND1P21, ARMH4, HIGD1AP6, TECRL, COQ10BP2, RP11-73M18.11, PLXNA4, CHN2, COX6CP13,
PKP2, SYT9, MARK1, DENND5B, DGKK, SPHKAP, PPP2R2B, GCNT2, TBX5, MRPS36P4, RUNX1T1, UBE2FP2, OSBPL9P4, RP11-656G20.1, NUDT4, TMEM163, CFL1P3, NEBL, CXXC4, SLC6A2, CUX2, NLK, PLEKHA5, SEC61A2, ANKRD45,
HDAC1P2, PPFIA2, SLC8A1, MYL4, MYEF2, EDDM3A, FNDC9, RP11-726G23.12, MTUS2, CACNA1D, MACROH2A1, FPGT-TNNI3K, RPL5P1, DAAM1, CBX5, PCDHA5, HCN4, EPB41L3, BMP5, BIN2P2, MATCAP2, ERBB4, ARSDP1, DPP3P2, PPP1R13B,
CACNA1C, PDLIM1P4, ASXL3, ZC4H2, NAV1, FGD6, NOS1AP, KRT8P51, RPS29P2, REC114, BTF3L4P4, GPRIN3, DPY19L2, OR13H1, ICA1, RSL24D1P8, GABRB2, KCNA4, XPO6P1, LDHAL6EP, MTCO1P46, LAPTM4B, LRRC49, GRIP1, AC092159.1,
SORBS2, RPL7AP33, CXADR, TJP1, MEF2A, CPNE4, DNAJC5G, AC010980.2, TMEM200C, DAB1, ANKRD18A, SAMTOR, RP11-601H16.1, EMP2, LIX1, SLC16A12, ATF7IP2, RP11-573M3.3, TANC2, DNAJC6, RP11-30B1.1, RP11-349A22.2, SH3GL3, AC067940.1, ARL5AP3,
TRIM24, PCDHA3, CYP46A4P, CDKL2, CTTNBP2, DIP2B, PALM2AKAP2, ZC3H14, CLEC2A, GCNT1P2, ZMAT4, ADGRL3, SEMA6D, CCDC141, KIF26B, XKR6, PCDHA10, RP11-351E7.2, CTNND2, RP11-415I12.2, ERC1, CDH2, RP11-556O9.3, TBX20, RP11-180P8.4,
TPM3P1, NAALAD2, IFNW1, TMPRSS11D, CYFIP2, RPA2P1, XPR1, AL121578.5, PCDHB17P, MPPED2, NAV2, HMGB1P17, HACD1, RP11-269G24.8, SYNPR, STRBP, DNAH10, RP11-62G11.1, PROX1, AC080125.1, FIGN, STK39, PHACTR3, VAT1L, TOX,
KLHL7, LDHB, FAAH2, ZNF608, TBC1D7, OR52H1, SORCS3, AC021876.4, USP6NL, ATP1B2, RP11-415D17.1, CCDC181, ACTL8, CNTN5, FAM81A, UBXN2B, RPL7L1P10, GOLIM4, CIMAP3, RP11-8P13.1, OFD1P17, ADD2, DRD1, PLEKHA7, RPL13AP17,
CRIPTO, TNFRSF19, PDYN, PAPOLB, CHMP4C, INTS6L, HMGB1P1, ELAPOR2, PRPF38AP2, RP11-82O19.2, KDM6A, AAK1, SLC5A12, GDF11, CACHD1, SH3TC2, CHRM2, KCNMB4, DGKH, S1PR1, FBN2, CCDC160, AC007394.3, LIN7A, WEE1,
TSGA10, OR11N1P, FGF9, REST, ALDH7A1, RP11-693I21.1, POPDC2, CSRNP3, MPDZ, USP51, SLC6A16, KIAA1958, LGR4, IFT81, FABP2, RP6-149D17.1, EPB41L4A, ZNF69, AFF2, SLC38A1, OR52T1P, FILIP1, ABI2, RPA2P3, RP11-214K3.5,
RELN, MIR1915HG, MCC, BNIP3P39, AC024067.1, FHOD3, SLC30A3, DNAH10OS, PMCHL2, GABRB3, DLG2, MAGI1, WNK3, WSCD2, CTD-2262B20.1, TNNT2, ABLIM1, NLGN1, MAP1B, RBPMS, RANBP17, ARHGAP42, COL9A1, KIFAP3, FZD3
